Organism: Homo sapiens
Source: Gene Ontology annotations
Aspect: biological process
Evidence codes: IDA direct assay; IMP mutant phenotype

Genes annotated directly (3):
- UCP2 (uncoupling protein 2): involved in, IDA PMID:27642082
- VDAC1 (voltage dependent anion channel 1): involved in, IMP PMID:32047033
- MCUB (mitochondrial calcium uniporter dominant negative subunit beta): involved in, IDA PMID:31533452

GO term: negative regulation of calcium import into the mitochondrion
Any process that stops, prevents or reduces the frequency, rate or extent of calcium ion import into the mitochondrion.
Identifier: GO:0110099
Parent terms: is a regulation of calcium import into the mitochondrion; is a negative regulation of calcium ion transmembrane transport
Regulates: negatively regulates calcium import into the mitochondrion
